Smooth Muscle Cells (id:557)
Homo sapiens, Enrichr library HuBMAP ASCT plus B augmented w RNAseq Coexpression

Set type: marker genes of a cell type
Resource: https://hubmapconsortium.github.io/ccf-asct-reporter/

Genes (98):
ACTA2, ACTG2, ADAM33, ADAMTS12, ADAMTS2, ADAMTS5, ADAMTSL1, ADGRL4, AEBP1, ANGPTL2, BGN, C1QTNF5, C1R, C1S, CALD1, CCDC80, CD248, CDH11, CNN1, COL14A1, COL15A1, COL16A1, COL1A1, COL1A2, COL3A1,
COL4A1, COL4A2, COL5A1, COL5A2, COL6A2, COL6A3, CRYAB, CXCL12, DCN, DES, DKK3, DPT, EDNRA, EFEMP2, ELN, EMILIN1, FAP, FBLN2, FBLN5, FBN1, FIBIN, FMOD, FNDC1, FSTL1, HEPH,
HSPB2, HSPB2-C11orf52, HSPB6, HSPB7, ISLR, ITGA11, JPH2, LAMA2, LDB2, LIMS2, LMOD1, LRRC32, LTBP2, LUM, MEDAG, MFAP4, MMP2, MRGPRF, MXRA5, MXRA8, MYL9, MYLK, MYOCD, NID2, OLFML3,
PAMR1, PCDH18, PCOLCE, PDGFRA, PDGFRB, PODN, POSTN, PRRX1, PTGIS, RASL12, SLIT3, SOD3, SPARC, SSC5D, SULF1, SYNPO2, TAGLN, TEK, TGFB1I1, THBS2, THY1, TPM1, TPM2
